SPI1 (part 2 of 4)
Homo sapiens, Harmonizome dataset ENCODE Transcription Factor Targets

Spi-1 proto-oncogene. This gene encodes an ETS-domain transcription factor that activates gene expression during myeloid and B-lymphoid cell development. The nuclear protein binds to a purine-rich sequence known as the PU-box found near the promoters of target genes, and regulates their expression in coordination with other transcription factors and cofactors. The protein can also regulate alternative splicing of target genes. Multiple transcript variants encoding different isoforms have been found for this gene. [provided by RefSeq, Jul 2008] (NCBI Entrez Gene Database, 6688)

Link: http://www.ncbi.nlm.nih.gov/gene/6688
Set type: transcription factor
Association: target gene-transcription factor associations by binding of transcription factor near transcription start site of gene
Measurement: transcription factor DNA-binding by ChIP-seq

Genes, continued:
FAM135A, FAM138A, FAM138B, FAM138C, FAM138D, FAM138E, FAM138F, FAM13A, FAM13B, FAM149B1, FAM151A, FAM151B, FAM157A, FAM157B, FAM162A, FAM163A, FAM167A, FAM167B, FAM168A, FAM168B, FAM170B, FAM171B, FAM180A, FAM180B, FAM182B,
FAM184A, FAM197Y2, FAM199X, FAM201A, FAM204A, FAM20A, FAM20B, FAM215A, FAM216A, FAM218A, FAM219A, FAM220A, FAM222B, FAM223A, FAM223B, FAM225A, FAM225B, FAM227B, FAM229B, FAM238A, FAM241B, FAM24A, FAM24B, FAM24B-CUZD1, FAM27B,
FAM27C, FAM32A, FAM3A, FAM3C, FAM43A, FAM50B, FAM53A, FAM53C, FAM66A, FAM66B, FAM66E, FAM74A1, FAM74A3, FAM74A4, FAM76A, FAM76B, FAM78A, FAM81B, FAM86B1, FAM86B2, FAM86C1P, FAM86C2P, FAM86DP, FAM86EP, FAM86FP,
FAM86HP, FAM8A1, FAM90A1, FAM90A10, FAM90A25P, FAM90A7, FAM91A1, FAM9C, FANCC, FANCD2, FANCE, FANCF, FANCG, FANCI, FANCL, FAR1, FARP2, FARSA, FARSB, FAS, FAS-AS1, FASN, FASTK, FASTKD1, FASTKD4,
FASTKD5, FAU, FAXDC2, FBH1, FBL, FBLN2, FBLN7, FBN2, FBRSL1, FBXL12, FBXL13, FBXL16, FBXL17, FBXL19, FBXL19-AS1, FBXL22, FBXL6, FBXL9P, FBXO11, FBXO16, FBXO21, FBXO22, FBXO24, FBXO27, FBXO28,
FBXO3, FBXO30, FBXO31, FBXO33, FBXO34, FBXO38, FBXO4, FBXO42, FBXO45, FBXO46, FBXO48, FBXO5, FBXO6, FBXO8, FBXW11, FBXW2, FBXW4, FBXW4P1, FBXW5, FBXW7, FBXW8, FBXW9, FCAMR, FCAR, FCER1A,
FCER1G, FCER2, FCGR2A, FCGR2B, FCGR2C, FCGRT, FCHO2, FCHSD1, FCMR, FCN1, FCRL1, FCRL4, FCRL5, FCRL6, FCRLA, FCRLB, FDX1, FDX2, FDXACB1, FDXR, FEM1A, FEM1B, FEN1, FER, FER1L5,
FER1L6-AS1, FERMT2, FERMT3, FES, FETUB, FFAR2, FFAR3, FFAR4, FGD2, FGF13, FGF17, FGF20, FGF21, FGF4, FGF5, FGF6, FGF7P3, FGF7P6, FGF8, FGFBP2, FGFR1OP2, FGGY, FGL2, FGR, FH,
FHAD1, FHIP1A, FHL3, FHOD1, FIBCD1, FIBP, FIG4, FIGLA, FIGNL1, FIP1L1, FIRRM, FIS1, FITM2, FIZ1, FJX1, FKBP11, FKBP14, FKBP15, FKBP1AP1, FKBP2, FKBP4, FKBP7, FKBP8, FKBPL, FKRP,
FLAD1, FLI1, FLII, FLJ13224, FLJ21408, FLJ25758, FLJ36000, FLJ36777, FLJ37035, FLJ41941, FLJ42102, FLJ42627, FLJ43681, FLJ44635, FLJ45513, FLNC, FLOT2, FLRT2, FLT3, FLT3LG, FLVCR1, FLVCR1-DT, FMC1, FMN1, FMNL1,
FMNL3, FMO9P, FMR1, FMR1NB, FN1, FNBP1L, FNBP4, FNDC11, FNDC3A, FNDC4, FNIP2, FNTA, FNTB, FOLR3, FOSB, FOSL1, FOXA2, FOXA3, FOXB2, FOXC1, FOXD2, FOXD4, FOXD4L1, FOXD4L3, FOXD4L4,
FOXD4L5, FOXD4L6, FOXE1, FOXG1, FOXH1, FOXK2, FOXL2, FOXL2NB, FOXM1, FOXN2, FOXO1, FOXP4, FOXQ1, FOXR2, FOXRED1, FPGS, FPGT, FPGT-TNNI3K, FPR1, FPR3, FRA10AC1, FRAS1, FRAT1, FRAT2, FREM3,
FREY1, FRG1, FRG1BP, FRK, FRMD5, FRMD6, FRMD8, FRS2, FRYL, FRZB, FSAF1, FSBP, FSCN1, FSCN3, FSTL3, FTCDNL1, FTH1, FTH1P3, FTHL17, FTL, FTO, FTSJ1, FTSJ3, FUBP1, FUBP3,
FUCA1, FUNDC2, FUOM, FURIN, FUS, FUT1, FUT2BP, FUT3, FUT6, FUT7, FXN, FXR2, FXYD3, FXYD5, FXYD7, FYB1, FYB2, FYCO1, FYN, FYRD1, FZD2, FZD7, FZR1, G0S2, G2E3,
G3BP1, G3BP2, G6PC1, G6PC3, G6PD, GAA, GAB1, GAB2, GAB3, GABARAP, GABARAPL2, GABPA, GABPB1, GABPB1-IT1, GABPB2, GABRA1, GABRB2, GABRE, GAD1, GADD45A, GADD45G, GAGE12F, GAK, GAL3ST3, GAL3ST4,
GALE, GALK1, GALK2, GALM, GALNS, GALNT10, GALNT14, GALNT18, GALNT2, GALNT3, GALNT4, GALNT5, GALNT6, GALNT7, GALR2, GAMT, GAN, GANC, GAPDH, GAPDHS, GAPT, GAPVD1, GAR1, GARIN1B, GARIN2,
GARS1, GART, GAS5, GAS6, GASK1A, GATA2, GATAD1, GATAD2A, GATB, GATC, GATD1, GATM, GBA1, GBA1LP, GBA2, GBE1, GBF1, GBGT1, GBP3, GBP4, GCA, GCAT, GCC2, GCDH, GCFC2,
GCHFR, GCKR, GCN1, GCNT2, GCSAM, GCSAML, GDA, GDAP1, GDAP2, GDE1, GDF3, GDF6, GDI2, GDPD5, GDPGP1, GEM, GEMIN4, GEMIN6, GEMIN7, GEN1, GET4, GFI1, GFI1B, GFM1, GFM2,
GFOD2, GFRA1, GGA1, GGA2, GGACT, GGCT, GGCX, GGN, GGNBP2, GGPS1, GGT3P, GGT5, GGT6, GGTLC1, GGTLC2, GHDC, GHITM, GHR, GHRL, GID4, GIGYF2, GIMAP1, GIMAP1-GIMAP5, GIMAP2, GIMAP4,
GIMAP5, GIMAP6, GIMAP8, GIN1, GINM1, GINS3, GINS4, GIPC1, GIPC2, GIPR, GIT1, GIT2, GJC3, GK, GLA, GLB1, GLB1L, GLDC, GLDN, GLE1, GLI1, GLI4, GLIPR1, GLIPR1L1, GLIS3,
GLRX, GLRX2, GLS, GLT1D1, GLT8D1, GLTP, GLUD1, GLUD2, GLUL, GLYCTK, GLYR1, GM2A, GMCL1, GMEB1, GMEB2, GMFG, GMIP, GMNN, GMPPA, GMPPB, GMPR, GMPR2, GMPS, GNA13, GNA14,
GNAI2, GNAI3, GNAL, GNAQ, GNAT1, GNAT2, GNB1, GNB1L, GNB2, GNB4, GNE, GNG10, GNG12, GNG2, GNG3, GNG5, GNGT2, GNL2, GNPAT, GNPDA2, GNPTG, GNRHR2, GNS, GOLGA1, GOLGA2,
GOLGA3, GOLGA5, GOLGA6A, GOLGA6B, GOLGA6C, GOLGA6D, GOLGA6L1, GOLGA6L10, GOLGA6L5P, GOLGA6L6, GOLGA6L9, GOLGA7, GOLGA8CP, GOLGA8EP, GOLGA8F, GOLGA8G, GOLGA8IP, GOLGB1, GOLIM4, GOLM2, GOLPH3, GOLPH3L, GOLT1B, GON7, GORAB,
GORASP1, GORASP2, GOSR2, GOT1, GOT1L1, GOT2, GP1BA, GP1BB, GP5, GP6, GPA33, GPAA1, GPALPP1, GPAM, GPAT3, GPAT4, GPATCH1, GPATCH2L, GPATCH3, GPATCH4, GPBAR1, GPBP1, GPBP1L1, GPC5, GPCPD1,
GPD1, GPD2, GPHRA, GPHRB, GPN1, GPN2, GPN3, GPNMB, GPR107, GPR108, GPR12, GPR132, GPR137B, GPR137C, GPR141, GPR15, GPR150, GPR155, GPR157, GPR15LG, GPR160, GPR162, GPR174, GPR18, GPR183,
GPR19, GPR27, GPR31, GPR33, GPR35, GPR4, GPR55, GPR62, GPR65, GPR82, GPR84, GPR85, GPR88, GPRC5C, GPRIN1, GPS2, GPSM1, GPT2, GPX1, GPX3, GPX7, GRAMD1A, GRAMD1C, GRAMD2B, GRAP,
GRAP2, GRAPL, GRB10, GRB2, GRHL1, GRHPR, GRIA4, GRIK3, GRIN2A, GRIN3B, GRIP2, GRIPAP1, GRK2, GRK3, GRK4, GRK5, GRK6, GRM4, GRN, GRPEL1, GRPEL2, GRPR, GRSF1, GRWD1, GSAP,
GSC, GSDMB, GSDMD, GSDME, GSG1, GSG1L, GSK3A, GSK3B, GSKIP, GSN, GSPT1, GSR, GSTA2, GSTA4, GSTCD, GSTM1, GSTM4, GSTO1, GSTO2, GSTP1, GSTZ1, GTF2A1, GTF2A2, GTF2B, GTF2E1,
GTF2E2, GTF2F1, GTF2F2, GTF2H1, GTF2H2, GTF2H2B, GTF2H2C, GTF2H2C_2, GTF2H3, GTF2IP1, GTF2IRD1, GTF2IRD2, GTF2IRD2B, GTF3A, GTF3C1, GTF3C2, GTF3C3, GTF3C5, GTPBP10, GTPBP2, GTPBP3, GTPBP4, GTSE1, GTSE1-DT, GTSF1,
GTSF1L, GUCA1A, GUCA1B, GUCD1, GUCY2D, GUF1, GUK1, GUSB, GUSBP1, GUSBP11, GUSBP15, GUSBP2, GUSBP3, GUSBP4, GXYLT1, GYPC, GYS1, GZMA, GZMH, H1-0, H1-2, H1-4, H2AB1, H2AB2, H2AB3,
H2AC11, H2AC12, H2AC13, H2AC14, H2AC15, H2AC16, H2AC17, H2AC18, H2AC19, H2AC20, H2AC21, H2AC7, H2AC8, H2AP, H2AX, H2AZ2, H2BC10, H2BC11, H2BC12, H2BC13, H2BC14, H2BC15, H2BC17, H2BC18, H2BC20P,
H2BC21, H2BC5, H2BC6, H2BC7, H2BC8, H2BP1, H3-3A, H3-3B, H3C1, H3C10, H3C11, H3C13, H3C14, H3C15, H3C4, H3C8, H3P6, H4C1, H4C11, H4C12, H4C13, H4C14, H4C15, H4C3, H4C5,
H4C8, H4C9, H6PD, HAAO, HACD2, HACD3, HACD4, HACL1, HADH, HADHA, HADHB, HAL, HAMP, HAND1, HAPLN3, HAPLN4, HAPSTR1, HARBI1, HARS1, HARS2, HASPIN, HAT1, HAUS1, HAUS3, HAUS4,
HAUS6, HAUS7, HAUS8, HAVCR2, HAX1, HBA2, HBD, HBEGF, HBG1, HBG2, HBM, HBP1, HBZ, HCAR1, HCCS, HCFC1, HCFC1R1, HCG11, HCG18, HCG25, HCG4, HCK, HCLS1, HCRT, HCST,
HDAC10, HDAC2, HDAC3, HDAC4, HDAC5, HDAC6, HDAC7, HDDC2, HDDC3, HDGF, HDGFL2, HDHD2, HDIP1, HDLBP, HDX, HEATR1, HEATR3, HEATR5A, HEATR6, HEBP2, HECA, HECTD1, HECTD3, HELLS, HELQ,
HELZ, HEMGN, HEMK1, HEMK2, HEPACAM2, HEPH, HERC1, HERC2, HERC2P2, HERC2P3, HERC2P7, HERC4, HERC6, HERPUD1, HERPUD2, HES1, HES3, HES7, HEXA, HEXA-AS1, HEXB, HEXD, HEXIM1, HEXIM2, HFE,
HGC6.3, HGF, HGS, HGSNAT, HHAT, HHEX, HHIP, HIBCH, HIC1, HIC2, HIF1A-AS2, HIGD2A, HIGD2B, HINFP, HINT1, HINT3, HIP1, HIP1R, HIPK1, HIPK3, HIRA, HIRIP3, HIVEP1, HIVEP2, HJURP,
HK3, HKDC1, HLA-DQA1, HLA-DRB5, HLA-E, HLA-H, HLA-L, HLCS, HM13, HMBOX1, HMG20B, HMGA1, HMGA1P7, HMGB1, HMGB2, HMGB3, HMGCL, HMGCR, HMGCS1, HMGN1, HMGN2, HMGN4, HMGN5, HMMR, HMSD,
HNF1A-AS1, HNF1B, HNMT, HNRNPA0, HNRNPA1L2, HNRNPA2B1, HNRNPA3, HNRNPAB, HNRNPC, HNRNPD, HNRNPF, HNRNPH1, HNRNPH2, HNRNPH3, HNRNPK, HNRNPL, HNRNPLL, HNRNPR, HNRNPUL1, HNRNPUL2, HNRNPUL2-BSCL2, HOMER1, HOMER2, HOMEZ, HOOK3,
HOPX, HOTAIRM1, HOTTIP, HOXA1, HOXA13, HOXA9, HOXB2, HOXB4, HOXB5, HOXB9, HOXC10, HOXC13, HOXC4, HOXC5, HOXC6, HOXD1, HOXD10, HOXD12, HPCAL1, HPGD, HPGDS, HPN, HPS1, HPS4, HPS5,
HPSE, HPSE2, HRH2, HROB, HS1BP3, HS2ST1, HS3ST2, HS3ST3B1, HS3ST4, HS3ST5, HS6ST1, HSBP1, HSCB, HSD11B1L, HSD11B2, HSD17B11, HSD17B12, HSD17B14, HSD17B2, HSD17B4, HSD3BP4, HSF1, HSFX1, HSFX2, HSFY1P1,
HSH2D, HSP90AA4P, HSP90AB3P, HSP90B1, HSPA1L, HSPA4, HSPA4L, HSPA5, HSPA8, HSPA9, HSPB1, HSPBAP1, HSPBP1, HSPD1, HSPE1, HSPE1-MOB4, HSPH1, HTATSF1, HTR1A, HTR1B, HTR2A, HTR2B, HTR3D, HTR5A, HTR7,
HTRA3, HTT, HTT-AS, HVCN1, HYAL2, HYAL3, HYI, HYPK, IARS1, IARS2, IBA57, IBTK, ICA1L, ICAM1, ICAM2, ICAM3, ICAM4, ICE1, ICE2, ID1, ID2, ID3, IDH1, IDH2, IDH3A,
IDH3B, IDH3G, IDI1, IDNK, IDO1, IDS, IER2, IER5, IFFO1, IFFO2, IFI27L1, IFI30, IFI35, IFI44, IFIH1, IFIT2, IFIT3, IFITM1, IFITM2, IFITM3, IFNA1, IFNA13, IFNA2, IFNAR1, IFNB1,
IFNE, IFNGR1, IFNGR2, IFNK, IFNL3, IFRD1, IFRD2, IFT122, IFT46, IFT56, IFT70B, IFT80, IFT88, IGBP1, IGF1, IGF1R, IGF2BP1, IGF2BP3, IGF2R, IGFBP4, IGFBP5, IGFBP7, IGFL3, IGFLR1, IGIP,
IGLL5, IGSF3, IGSF6, IGSF9B, IK, IKBIP, IKBKB, IKBKE, IKBKG, IKZF1, IKZF2, IKZF3, IKZF4, IL10, IL10RB, IL11RA, IL12B, IL12RB1, IL13, IL13RA1, IL15, IL17A, IL17C, IL17RB, IL17RC,
IL18, IL18BP, IL18RAP, IL19, IL1A, IL1B, IL1R2, IL1RN, IL2, IL21R, IL23A, IL23R, IL27, IL2RA, IL2RB, IL31, IL33R, IL36B, IL4, IL40, IL4I1, IL4R, IL5RA, IL6R, IL7,
IL7R, ILDR1, ILF2, ILK, ILKAP, ILRUN, IMMP2L, IMMT, IMP3, IMP4, IMPA1, IMPA2, IMPDH1, INAFM1, INAVA, INCA1, INCENP, INE2, ING1, ING2, ING4, INIP, INKA2, INO80C, INO80D,
INO80E, INPP4A, INPP5A, INPP5B, INPP5D, INPP5E, INPP5F, INPP5K, INPPL1, INSC, INSIG1, INSIG2, INSM2, INTS1, INTS10, INTS12, INTS13, INTS15, INTS2, INTS3, INTS4, INTS4P1, INTS4P2, INTS5, INTS6,
INTS6L, INTS7, INTS9, INVS, IP6K1, IPCEF1, IPMK, IPO13, IPO4, IPO8, IQCB1, IQCE, IQCF2, IQCH, IQCK, IQCN, IQGAP1, IQGAP2, IQGAP3, IQSEC3, IQUB, IRAG2, IRAK1, IRAK2, IRAK3,
IRAK4, IREB2, IRF1, IRF2, IRF2BP1, IRF2BP2, IRF2BPL, IRF3, IRF4, IRF5, IRF7, IRF9, IRGQ, IRS4, IRX5, ISCA2, ISCU, ISG20, ISG20L2, ISL2, ISOC1, ISOC2, IST1, ISX, ISY1,
ISY1-RAB43, ISYNA1, ITCH, ITFG1, ITFG2, ITGA10, ITGA2B, ITGA3, ITGA4, ITGA5, ITGA6, ITGA9, ITGAD, ITGAE, ITGAL, ITGAM, ITGAV, ITGAX, ITGB1, ITGB1BP1, ITGB1BP2, ITGB2, ITGB3, ITGB3BP, ITGB5,
ITGB7, ITGB8, ITIH1, ITM2A, ITM2B, ITPA, ITPK1, ITPKA, ITPKB, ITPKC, ITPR1, ITPR2, ITPR3, ITPRID2, ITPRIPL1, ITPRIPL2, ITSN1, IVNS1ABP, IWS1, IZUMO1, JADE2, JAG1, JAK1, JAK2, JAKMIP1,
JAZF1, JAZF1-AS1, JCHAIN, JDP2, JKAMP, JMJD4, JMJD6, JMJD8, JMY, JOSD2, JPH2, JPH3, JPT1, JPT2, JPX, JRKL, JSRP1, JUN, JUNB, JUND, JUP, KANK4, KANSL1L, KANSL3, KASH5,
KAT2B, KAT5, KAT6A, KAT7, KAT8, KATNA1, KATNAL1, KATNAL2, KATNB1, KATNBL1, KATNIP, KAZALD1, KBTBD2, KBTBD3, KBTBD4, KBTBD6, KBTBD8, KCMF1, KCNA10, KCNA2, KCNA4, KCNA6, KCNA7, KCNAB2, KCNAB3,
KCNC1, KCNC3, KCND1, KCND2, KCNE1, KCNE2, KCNG1, KCNG4, KCNH1, KCNIP2, KCNJ10, KCNJ15, KCNJ18, KCNJ2, KCNK1, KCNK13, KCNK17, KCNK18, KCNK6, KCNMB2, KCNMB3, KCNN1, KCNN2, KCNN3, KCNQ1DN,
KCNQ4, KCNQ5, KCNS2, KCNS3, KCP, KCTD10, KCTD12, KCTD13, KCTD14, KCTD15, KCTD17, KCTD18, KCTD19, KCTD2, KCTD20, KCTD5, KCTD6, KCTD7, KCTD9, KDELR2, KDM1A, KDM1B, KDM2A, KDM2B, KDM3A,
KDM3B, KDM4A, KDM4B, KDM4C, KDM4D, KDM5A, KDM5C, KDM7A, KDM8, KDR, KDSR, KEAP1, KEL, KGD4, KHDC1, KHDC1L, KHDC4, KHDRBS1, KHNYN, KHSRP, KIAA0319, KIAA0319L, KIAA0408, KIAA0513, KIAA0586,
KIAA0753, KIAA0825, KIAA0930, KIAA1191, KIAA1586, KIAA1614, KIAA2013, KICS2, KIF13A, KIF13B, KIF14, KIF16B, KIF18B, KIF1B, KIF1C, KIF21B, KIF23, KIF24, KIF27, KIF2A, KIF2C, KIF3B, KIF5A, KIF5B, KIF9,
KIFC3, KIN, KIR3DL1, KIR3DL2, KISS1R, KITLG, KLC4, KLF1, KLF10, KLF12, KLF16, KLF17, KLF3, KLF7, KLF8, KLHDC10, KLHDC3, KLHDC9, KLHL12, KLHL14, KLHL17, KLHL18, KLHL2, KLHL20, KLHL22,
KLHL24, KLHL26, KLHL27, KLHL28, KLHL32, KLHL36, KLHL42, KLHL5, KLHL6, KLHL8, KLHL9, KLK10, KLK8, KLLN, KLRG1, KLRG2, KMO, KMT2A, KMT2C, KMT2E, KMT5A, KNDC1, KNL1, KNOP1, KNSTRN,
KNTC1, KPNA2, KPNA4, KPNA5, KPNA6, KPNB1, KPRP, KPTN, KRABD3, KRABD4, KRAS, KRCC1, KREMEN2, KRI1, KRT10-AS1, KRT13, KRT18, KRT19, KRT2, KRT28, KRT3, KRT35, KRT36, KRT40, KRT42P,
KRT71, KRT79, KRT8, KRTAP10-8, KRTAP16-1, KRTAP20-1, KRTAP20-3, KRTAP4-11, KRTAP4-12, KRTAP4-2, KRTAP5-4, KRTAP5-9, KRTAP6-1, KRTCAP2, KSR1, KTI12, KXD1, KYAT1, KYAT3, KYNU, L3HYPDH, L3MBTL2, L3MBTL3, LACC1, LACRT,
LACTB, LACTB2, LAG3, LAIR1, LAMA3, LAMB1, LAMB3, LAMC1, LAMP1, LAMP2, LAMP3, LAMTOR1, LAMTOR2, LAMTOR3, LAMTOR4, LANCL1, LANCL2, LANCL3, LAPTM4A, LAPTM5, LARGE2, LARP1, LARP6, LARP7, LARS1,
LARS2, LASP1, LAT2, LBH, LBR, LBX2, LCA5L, LCE1B, LCE1D, LCE1E, LCE3A, LCE3D, LCK, LCMT1, LCMT2, LCN10, LCN6, LCOR, LCORL, LCP1, LCP2, LCTL, LDAF1, LDAH, LDHB,
LDHD, LDLR, LEAP2, LECT2, LEFTY1, LEFTY2, LEKR1, LEMD2, LENG1, LENG8, LEPR, LEPROT, LEPROTL1, LETM2, LETMD1, LFNG, LGALS1, LGALS12, LGALS2, LGALS4, LGALS8, LGALS8-AS1, LGALS9, LGALS9B, LGALS9C,
LGI4, LGR5, LHFPL1, LHFPL2, LHFPL3, LHPP, LIAS, LIFR, LIG3, LIG4, LILRA1, LILRA2, LILRA4, LILRA5, LILRA6, LILRB1, LILRB2, LILRB3, LILRB4, LIMCH1, LIMD1, LIMD2, LIMK2, LIMS1, LIMS3-LOC440895,
LIN28B, LIN37, LIN52, LIN54, LIN7A, LINC00092, LINC00102, LINC00115, LINC00221, LINC00235, LINC00239, LINC00240, LINC00265, LINC00273, LINC00309, LINC00312, LINC00324, LINC00339, LINC00467, LINC00477, LINC00482, LINC00485, LINC00486, LINC00494, LINC00518,
LINC00574, LINC00589, LINC00619, LINC01011, LINC01465, LINC01548, LINC01588, LINC01590, LINC01599, LINC01600, LINC01621, LINC01630, LINC01816, LINC02870, LINC02872, LINC02897, LINC02908, LINC02909, LINC03033, LINC03040, LINGO3, LINS1, LIPA, LIPC, LIPK,
LIPN, LLPH, LMAN1, LMAN2, LMAN2L, LMBR1, LMBR1L, LMBRD1, LMBRD2, LMF2, LMLN, LMNA, LMNB1, LMNB2, LMNTD2, LMO2, LMO4, LMTK2, LNPEP, LNPK, LNX1, LNX2, LOC100093631, LOC100128164, LOC100128239,
LOC100128573, LOC100128682, LOC100129027, LOC100129046, LOC100129083, LOC100129518, LOC100129550, LOC100130093, LOC100130298, LOC100130331, LOC100130691, LOC100130899, LOC100130987, LOC100130992, LOC100131347, LOC100131496, LOC100131564, LOC100131655, LOC100131691, LOC100132111, LOC100132215, LOC100132352, LOC100132356, LOC100132741, LOC100132891,
LOC100133091, LOC100133461, LOC100133920, LOC100134368, LOC100134868, LOC100190986, LOC100240735, LOC100268168, LOC100270746, LOC100272216, LOC100272217, LOC100287036, LOC100287042, LOC100287944, LOC100288069, LOC100288181, LOC100288778, LOC100288814, LOC100288842, LOC100288911, LOC100289230, LOC100289361, LOC100289495, LOC100289511, LOC100289561,
LOC100294362, LOC100379224, LOC100422737, LOC100499194, LOC100505549, LOC100505666, LOC100505795, LOC100506023, LOC100506136, LOC100506172, LOC100506207, LOC100506314, LOC100506585, LOC100506713, LOC100506746, LOC100506801, LOC100506804, LOC100506844, LOC100506990, LOC100507156, LOC100507194, LOC100507205, LOC100507217, LOC100507346, LOC100507373,
LOC100507377, LOC100507424, LOC100507443, LOC100507462, LOC100507557, LOC100507564, LOC100507600, LOC100507634, LOC100630918, LOC100630923, LOC115110, LOC143188, LOC143666, LOC145474, LOC145783, LOC149950, LOC150776, LOC151475, LOC152225, LOC153684, LOC154761, LOC200772, LOC202181, LOC220729, LOC283038,
LOC283194, LOC283922, LOC284009, LOC284080, LOC284837, LOC284865, LOC285074, LOC285484, LOC285626, LOC285819, LOC286059, LOC286094, LOC286190, LOC286367, LOC286437, LOC339807, LOC339874, LOC344967, LOC374443, LOC388242, LOC389033, LOC389247, LOC389906, LOC391322, LOC399815,
LOC400548, LOC400654, LOC400927, LOC400958, LOC401127, LOC401463, LOC439994, LOC440028, LOC440117, LOC440300, LOC440434, LOC440461, LOC440600, LOC440700, LOC441242, LOC442132, LOC554206, LOC554223, LOC574538, LOC606724, LOC613037, LOC613038, LOC63930, LOC642236, LOC642361,
LOC642846, LOC642852, LOC643201, LOC643339, LOC643406, LOC643770, LOC643802, LOC644172, LOC644961, LOC645166, LOC645513, LOC645752, LOC646471, LOC646626, LOC646762, LOC646862, LOC646903, LOC646999, LOC647323, LOC648691, LOC649133, LOC652276, LOC653513, LOC653653, LOC654342,
LOC727710, LOC728175, LOC728554, LOC728613, LOC728730, LOC728743, LOC728752, LOC729603, LOC729737, LOC729966, LOC730101, LOC730668, LOC731424, LOC81691, LOC90246, LOC91450, LOH12CR2, LONP1, LONP2, LONRF1, LORICRIN, LOXHD1, LOXL3, LPAR1, LPAR5,
LPCAT1, LPCAT2, LPCAT4, LPGAT1, LPIN3, LPP, LPP-AS2, LPXN, LRCH1, LRCH3, LRCH4, LRFN4, LRG1, LRGUK, LRIF1, LRIG1, LRIG2, LRP1, LRP10, LRP11, LRP12, LRP3, LRPAP1, LRRC14, LRRC17,
LRRC23, LRRC25, LRRC27, LRRC28, LRRC34, LRRC36, LRRC37A3, LRRC41, LRRC45, LRRC46, LRRC47, LRRC49, LRRC4B, LRRC58, LRRC59, LRRC61, LRRC70, LRRC8A, LRRC8B, LRRC8C, LRRC8C-DT, LRRC8E, LRRCC1, LRRFIP2, LRRIQ3,
LRRK1, LRRK2, LRRN3, LRRN4, LRRTM3, LRSAM1, LRTM1, LRTOMT, LRWD1, LSG1, LSM1, LSM11, LSM12, LSM4, LSM5, LSM7, LSP1, LSR, LTA4H, LTAP1, LTB4R2, LTBP1, LTBR, LTC4S, LTK,
LTN1, LTO1, LTV1, LUC7L, LUC7L2, LUZP1, LUZP6, LXN, LY6K, LY6S-AS1, LY75, LY75-CD302, LY86, LY9, LY96, LYAR, LYG2, LYL1, LYN, LYPD4, LYPLA2, LYPLAL1, LYRM1, LYRM2, LYRM7,
LYRM9, LYSET, LYSMD1, LYSMD2, LYSMD3, LYSMD4, LYST, LYVE1, LYZ, LYZL6, LZIC, LZTFL1, LZTR1, LZTS2, M6PR, MAB21L1, MACC1, MACF1, MACIR, MACO1, MACROD1, MAD2L1, MAD2L1BP, MAD2L2, MADD,
MAF1, MAFG, MAFG-AS1, MAGEA2B, MAGEA3, MAGEA4, MAGEA6, MAGEB2, MAGED1, MAGEF1, MAGEH1, MAGIX, MAGOH, MAGOHB, MAIP1, MAK, MAL2, MALT1, MAML1, MAML2, MAML3, MAMSTR, MAN1A2, MAN1B1, MAN1C1,
MAN2A1, MAN2B1, MAN2B2, MAN2C1, MANBA, MANBAL, MANEA, MANEAL, MANF, MAOA, MAP10, MAP1LC3B, MAP1LC3B2, MAP1LC3C, MAP1S, MAP2K1, MAP2K6, MAP3K1, MAP3K11, MAP3K13, MAP3K14, MAP3K2, MAP3K20, MAP3K21, MAP3K3,
MAP3K6, MAP3K7, MAP3K7CL, MAP3K8, MAP3K9, MAP4, MAP4K1, MAP4K2, MAP4K3, MAP4K4, MAP4K5, MAP7, MAP7D1, MAP9, MAPDA, MAPK13, MAPK14, MAPK1IP1L, MAPK8IP2, MAPK8IP3, MAPKAPK2, MAPKAPK3, MAPKAPK5, MAPKAPK5-AS1, MAPKBP1,
MAPRE1, MAPRE2, MAPRE3, MARCHF3, MARCHF5, MARCHF6, MARCHF7, MARCHF8, MARCHF9, MARCKSL1, MARCO, MARF1, MARK1, MARK2, MARK3, MARS1, MARVELD1, MAST3, MASTL, MAT2A, MAT2B, MATCAP2, MATN1, MATN2, MATR3,
MAVS, MAZ, MB21D2, MBD1, MBD2, MBD3L2, MBD4, MBD5, MBD6, MBL1P, MBLAC1, MBNL1, MBNL2, MBNL3, MBOAT1, MBOAT4, MBOAT7, MBP, MBTD1, MC1R, MC5R, MCAM, MCCC1, MCCC2, MCFD2,
MCL1, MCM3, MCM3AP, MCM5, MCM6, MCM7, MCM8, MCMBP, MCOLN1, MCOLN2, MCRIP2, MCTP2, MCTS1, MCTS2, MCU, MCUB, MCUR1, MDC1, MDFIC, MDGA1, MDH1, MDH2, MDM2, MDM4, MDN1,
MDP1, MDS2, ME2, MEA1, MEAF6, MEAK7, MECOM, MECR, MED1, MED10, MED11, MED13L, MED14, MED15, MED17, MED18, MED20, MED21, MED23, MED25, MED27, MED28, MED29, MED30, MED4,
MED6, MED7, MED8, MEF2A, MEF2D, MEFV, MEGF11, MEGF6, MEIG1, MEIOB, MEIS2, MEIS3P1, MELK, MELTF, MEMO1, MEN1, MEOX1, MEPCE, MEPE, MERTK, MESTIT1, METAP1, METRN, METTL1, METTL16,
METTL17, METTL18, METTL21A, METTL23, METTL24, METTL25, METTL25B, METTL26, METTL27, METTL2A, METTL2B, METTL6, METTL9, MEX3C, MEX3D, MFAP1, MFAP2, MFAP3, MFF, MFN1, MFN2, MFNG, MFSD1, MFSD11, MFSD12,
MFSD2B, MFSD6, MFSD8, MGA, MGAT1, MGAT2, MGAT3, MGAT4A, MGAT4B, MGAT4C, MGAT5, MGC16275, MGC72080, MGLL, MGME1, MGP, MGRN1, MGST1, MIA-RAB4B, MIA3, MIAT, MIB1, MICAL1, MICALL2, MICOS10,
MICOS10-NBL1, MICOS13, MICU1, MICU2, MIDEAS, MIDN, MIEF1, MIF, MIF4GD, MIGA2, MIMS1, MINDY1, MINDY2, MINDY3, MINDY4, MINK1, MIOS, MIPEP, MIR10A, MIR1179, MIR1181, MIR1182, MIR1204, MIR1205, MIR1207,
MIR1208, MIR1229, MIR1234, MIR1238, MIR124-1, MIR1244-1, MIR1244-2, MIR1244-3, MIR1245A, MIR1245B, MIR125A, MIR1260B, MIR128-1, MIR1281, MIR1284, MIR1286, MIR129-1, MIR1306, MIR1307, MIR130B, MIR1324, MIR135B, MIR139, MIR141, MIR142,
MIR143, MIR144, MIR145, MIR1469, MIR146A, MIR1470, MIR148A, MIR150, MIR152, MIR153-1, MIR1537, MIR1538, MIR1539, MIR155, MIR155HG, MIR17HG, MIR181A1, MIR181A2HG, MIR181B1, MIR182, MIR188, MIR1908, MIR190B, MIR191, MIR1914,
MIR193A, MIR194-2, MIR196A1, MIR1973, MIR198, MIR199B, MIR200A, MIR200B, MIR200C, MIR204, MIR205HG, MIR21, MIR223, MIR23A, MIR23AHG, MIR23C, MIR24-2, MIR2467, MIR26A1, MIR27A, MIR2861, MIR301B, MIR3124, MIR3126, MIR3128,
MIR3142, MIR3143, MIR3145, MIR3148, MIR3150A, MIR3150B, MIR3153, MIR3154, MIR3155A, MIR3155B, MIR3160-1, MIR3160-2, MIR3170, MIR3173, MIR3175, MIR3180-1, MIR3180-2, MIR3180-3, MIR3180-4, MIR3180-5, MIR3187, MIR3188, MIR3190, MIR3191, MIR3193,
MIR3198-1, MIR3199-1, MIR3199-2, MIR3200, MIR320A, MIR320B1, MIR335, MIR3529, MIR3613, MIR3614, MIR3615, MIR3648-1, MIR3649, MIR3652, MIR3655, MIR3656, MIR365B, MIR3660, MIR3662, MIR3666, MIR3667HG, MIR3671, MIR3675, MIR3678, MIR3682,
MIR3684, MIR3687-1, MIR3689A, MIR3689B, MIR3689C, MIR3689D1, MIR3689D2, MIR3689E, MIR3689F, MIR3690, MIR3714, MIR378C, MIR3907, MIR3909, MIR3913-1, MIR3913-2, MIR3918, MIR3922, MIR3925, MIR3928, MIR3935, MIR3939, MIR3941, MIR3944, MIR3945,
MIR3960, MIR3975, MIR425, MIR4253, MIR4256, MIR4257, MIR4258, MIR4261, MIR4266, MIR4276, MIR4282, MIR4284, MIR4285, MIR4289, MIR4290, MIR4298, MIR4310, MIR4322, MIR4330, MIR4420, MIR4426, MIR4434, MIR4435-1, MIR4435-2, MIR4437
